Organism: Mus musculus
Source: TransmiR v3, ChIP-seq

Level 1: binding at a predicted promoter (2):
- mmu-mir-1970b
- mmu-mir-101c

Level 2: binding at a promoter supported by high-throughput data (3):
mmu-mir-5128, mmu-mir-7090, mmu-mir-7672

Transcription factor: Asxl3 (ASXL transcriptional regulator 3)
